Organism: Homo sapiens
Source: ChEA3 tissue library, muscle
Content: genes co-expressed with the factor in samples of this tissue

Co-expressed genes (300):
KMT2C, VPS13D, RALGAPA1, UBN2, INO80D, ZBTB20, CEP350, DMD, ZNF407, AKAP9, BRD10, NCOR1, BLTP1, ARID1B, N4BP2L2, LNPEP, VPS13C, NFIA, PHC3, RC3H1, GPATCH2L, SETD2, MED13, MDM4, MDN1,
ZNF782, BAZ2B, PCM1, HOOK3, ANKRD12, AFF1, ELK4, ATG2B, NHLRC2, KANSL1, TNRC6B, CRYBG3, ZNF236, VPS13A, ATXN7, WDR7, SYNE1, BRWD1, RP11-274B21.1, TUT4, MED13L, ATAD2B, ELF2, USP34, SMG1P1,
HECTD4, SPATA31G1, USP24, KANSL1L, RIF1, SPG11, MYO9A, USF3, MPV17L, BIRC6, CLASP1, PCNX1, ROCK2, SMG1P5, GIGYF2, CH17-472G23.4, PIAS2, BICRAL, ATF7IP, UBR5, KAT6A, HERC1, CARINH, ZNF780B, BPTF,
ANKHD1, TMEM14EP, HECTD1, HIPK3, UBR2, ZC3H6, LRRC37A2, SMG1, PCDHGA8, HELZ, SETBP1, SCAF8, RICTOR, ABCA5, RALGAPA2, MKLN1, GAPVD1, EPC1, ZNF91, NRDE2, TTN, ZNF652, APC, SYNE2, LONP2,
ZNF507, RAB11FIP1P1, MBNL1, HIVEP2, ATXN1, TAS2R30, RP11-213G2.3, PCDHGB8P, PLEKHM3, DYRK1A, MTR, DNHD1, TSPYL6, SSH2, CHD9, TAF1, TET2, NEB, ANKAR, AKAP6, HYCC2, ZBTB37, ZNF721, ZNF814, TCP11L2,
LCOR, TNRC6A, ZNF808, DDI2, RORA, ZZEF1, LRCH3, C6orf163, SMG1P3, NR2C2, MARCHF6, DIAPH2, FANCC, ZNF573, ZFYVE26, ARL17B, NAA25, SMG1P4, CLIP1, ARHGEF12, CMYA5, MBD5, SOX6, RREB1, ATP8A2P2,
SLC60A2, INSR, PHIP, ARIH1, ZNF264, SMAD4, RNF169, HMBOX1, DOP1A, ARHGAP10, PDE4D, MLANA, PPP6R3, ZNF460, BRAF, CENPC, GOLGA4, HUWE1, SPPL2A, MRTFB, ZNF33A, KLHL24, CHD2, ZBED6, MFSD1P1,
ALMS1, USP47, ZNF233, ACOX1, KMT2A, NPIPB4, TTBK2, ADAM20, LRIG2, FGD4, B3GALNT2, PCF11, DENND4A, CTD-2540L5.9, AGO3, FNIP1, TNRC6C, TDRD3, NCOA2, DOCK4, CXCR6, USP15, HERC2, SLMAP, USP54,
BCLAF3, AC003989.4, PCDHGB9P, PPARGC1B, PPP1R9A, ZBTB16, CIITA, PPM1L, SECISBP2, OTUD7B, KCNRG, MAP3K2, BMP2KL, PRKAA2, FILIP1L, ZNF248, KIAA1217, SPAG9, CDKAL1, SNX13, AC092881.1, ABCC9, AC096949.1, GPR18, ICE1,
ZNF44, CPLANE1, CACUL1, ABCA10, MKRN5P, MLH3, SPDYE16, MYCBP2, NOL9, DICER1, XRN1, ZNF552, CLASP2, SENP6, HERC2P9, SNX27, MTPAP, RP11-1023L17.1, ZFX, AKAP13, ZNF141, ZNF587B, KIF1B, FRY, KMT2E,
DMXL1, MGA, ZNF594, VCPIP1, SORBS1, NFIB, IKZF2, ICE2, TATDN2P3, FBXW7, ZXDC, UBR1, RP11-454F8.2, PRDM2, CFLAR, CCDC66, FBXL20, KAT6B, ANKRD36, CPED1, LIFR, CNOT4, ZNF280D, ASXL2, RBSN,
RLIMP1, SHPRH, RP11-9J18.1, DNAH1, TAC4, ESR2, UBE3A, PURA, ATRX, CEP85L, FAM193A, WDFY3, PTPN4, RP11-157K17.5, SP4, RP11-8L18.3, UNC13B, HIPK1, JAK2, MGAT4A, FHIP1A, USP31, PREX2, HTT, BDP1

Transcription factor: ASH1L (ASH1 like histone lysine methyltransferase)
